Kinase: PTK2 (protein tyrosine kinase 2)
Species: Homo sapiens
Database: KEA3, HIPPIE library
Content: binding partners from HIPPIE

Interacting proteins (196):
ERBB3, PDGFRB, ITGA7, SH2D2A, FLT4, DEF6, DNM2, TSC1, KDR, KCNJ4, EFS, JAK2, CD4, ITGA4, TRMT6, PTPRH, CSK, SELE, SRC, LYN, AKT1, IGHM, DOK4, YES1, GSK3B,
IRS1, NEDD9, FBP1, PTK2, PIK3R1, STAP2, SH2D1A, TRIO, ITGB3, SYK, ASAP1, TRIM72, MDM2, PIK3R3, PKD1, PIK3R2, EPS8L2, MICAL1, GNB1, EZR, PLCG1, PTH2, GRB2, CCNA1, BCAR1,
CAPN2, HCK, ITGB4, CD47, ITGA9, PIK3CG, PRKG1, PTPN6, PCSK1, GIT1, MAL, SHC1, STUB1, ITGB5, IQGAP1, BIN1, HSP90AA1, FYN, CDH5, KCNMA1, NEDD8, EBP, CRKL, PIK3CB, CBL,
TNFRSF1A, PTPN1, TP53, GSN, SERPINB2, ELAVL1, TSC2, ITGB8, TRIM9, CD36, NTRK1, ERBB2, CXCR4, NF2, PLAU, CSPG4, EPHB2, UBE2H, VPS16, PTPN23, IGF1R, SH3KBP1, TGFB1I1, CDC42, ARHGAP26,
LCK, FGR, CCR5, ITGAX, BBS10, FLT1, PPP1CA, SOCS3, ITGB1, PXN, ITGA11, RBSN, PTAFR, ATG12, TEK, SOS1, BMX, PPP1CB, EPHA2, RHOU, RIPK1, NCK2, SOCS2, CIB1, ANXA2,
PTEN, ZNF331, NASP, GNG2, CD79B, ACTN1, DVL1, DLGAP3, DAG1, AMPH, EEF1G, ARHGEF7, RB1CC1, SORBS1, APC, RAC1, SRPK1, SAE1, FN1, CTTN, NEAT1, SH2D1B, GAPDH, ITGAV, PTPN11,
NACAD, APP, PDCD6IP, EGFR, HNRNPL, PKM, MAPK8IP3, PTPN12, STAT1, F13A1, PIK3CA, CRK, STAT3, SOCS1, NCK1, ITGA6, PTK2B, TNS3, DOCK1, HSP90AB1, ITGB2, ROCK1, PRKCG, TRIM25, RET,
ITGA3, TRIP6, ANGPTL4, PIAS1, DDX39A, INSR, ITGA5, HES1, TNS1, GRB7, OTUD6B, SHC2, DCC, CBLB, GZMB, ESR2, PHKG2, NEO1, LPXN, TLN1, PARP1
